# 3-oxo-5-alpha-steroid 4-dehydrogenase activity

Organism: Schizosaccharomyces pombe
Source: Gene Ontology annotations
Aspect: molecular function
Evidence codes: IEA electronic annotation

Catalysis of the reaction: a 3-oxo-5-alpha-steroid + acceptor = a 3-oxo-delta(4)-steroid + reduced acceptor.

Genes annotated directly (1):
- SPOM_SPAC9.08C (steroid reductase): enables, IEA

Identifier: GO:0003865
Parent terms: is a steroid dehydrogenase activity, acting on the CH-CH group of donors
